negative regulation of cardiac vascular smooth muscle cell differentiation
Mus musculus, Gene Ontology annotations

Any process that stops, prevents or reduces the frequency, rate or extent of cardiac vascular smooth muscle cell differentiation.

Identifier: GO:2000723
Synonyms: negative regulation of heart vascular smooth muscle cell differentiation
Parent terms: is a negative regulation of vascular associated smooth muscle cell differentiation; is a negative regulation of cardiocyte differentiation; is a regulation of cardiac vascular smooth muscle cell differentiation
Regulates: negatively regulates cardiac vascular smooth muscle cell differentiation
Aspect: biological process
Evidence codes: IEA electronic annotation; ISO sequence orthology

Genes annotated directly (1):
- Hey2 (hairy/enhancer-of-split related with YRPW motif 2): involved in, ISO; IEA
